negative regulation of transcription from RNA polymerase II promoter in response to hypoxia (GO:0061428)
Mus musculus, miEAA, GO Annotations indirect mature

microRNAs (2):
mmu-miR-200b-3p mmu-miR-145b
